GO term: positive regulation of inflammatory response to wounding
Species: Rattus norvegicus
Database: Gene Ontology annotations
Description: Any process that activates or increases the frequency, rate or extent of the inflammatory response to wounding.
Identifier: GO:0106016
Parent terms: is a positive regulation of inflammatory response; is a regulation of inflammatory response to wounding; is a positive regulation of response to wounding
Regulates: positively regulates inflammatory response to wounding
Aspect: biological process
Evidence codes: IEA electronic annotation; ISO sequence orthology; ISS sequence or structural similarity

Genes annotated directly (3):
- Cd24 (CD24 molecule): involved in, ISO
- Mdk (midkine): involved in, ISS; IEA; ISO
- Grn (granulin precursor): involved in, ISS; ISO
